Organism: Homo sapiens
Source: DGIdb

Targets (5):
- SSTR1 (somatostatin receptor 1): inhibitor; GuideToPharmacology
- SSTR2 (somatostatin receptor 2): inhibitor; GuideToPharmacology
- SSTR3 (somatostatin receptor 3): inhibitor; GuideToPharmacology
- SSTR4 (somatostatin receptor 4): inhibitor; GuideToPharmacology
- SSTR5 (somatostatin receptor 5): inhibitor; GuideToPharmacology

Compound: [D-TYR8]CYN 154806
